Transcription factor: NFE2 (nuclear factor, erythroid 2)
Species: Homo sapiens
Database: ChEA3, ARCHS4 co-expression library
Content: the 300 genes whose expression follows the factor's most closely across public RNA-seq samples

Co-expressed genes (300):
LYL1 GATA1 P2RX1 GFI1B R3HDM4 MPP1 DOK3 TALDO1 TSPAN32 FERMT3 FAM117A OR2W3 GYPC UNC13D ICAM3 ABTB1 NCF4 RAB37 SLC25A37 PADI4 HBQ1 TAL1 KLF1 CXCR1 GMPR
CAT CEACAM3 MBOAT7 GPSM3 NFAM1 SELL OAZ1 TNFRSF10C IFITM2 CBFA2T3 WAS YPEL3 PRSS57 SHKBP1 CXCR2 ADGRG3 HCG27 FPR1 TAGLN2 SPI1 HEMGN PHOSPHO1 ITGA2B NCOA4 MYO1F
XK FAM157A KEL ARRB2 INKA1 RASGRP4 BTK CFP LIMD2 RAC2 GP1BA S1PR4 FLOT2 STXBP2 ZDHHC18 PROK2 MMP25 SLFN14 LILRB3 ATG16L2 EPB42 MNDA SLC25A39 FPR2 DMTN
FBXO7 SLC39A3 NADK SIGLEC5 LRRC25 MSRB1 HLA-E FFAR2 FRAT1 ADAM8 BLVRB ADGRE3 PRAM1 CSF3R OSBP2 MAX STK40 FES TMEM140 P2RY13 CCND3 RBM38 FCGR3B GRAP2 HCK
LMO2 ZYX GLT1D1 RASGRP2 ACRBP TBXAS1 PIM1 VASP FRAT2 H2AC6 LILRA2 GRK6 SECTM1 FAM30C RIN3 FLI1 SERPINB1 DPEP2 VNN2 RGS19 GMIP SIRPB2 FAM30B TRIM58 RGS14
GATA2 ARHGAP45 SIPA1 SMIM1 ANK1 LSP1 PTPN18 SMAP2 HSH2D ADIPOR1 PTCRA FGD3 SELP RUFY1 PTPN6 CD37 SIRPB1 MFNG RHOG NCF1C MFSD2B CYTH4 WIPF1 ARPC1B HHEX
NCF2 HLA-C FMNL1 HBA1 GP9 TGFB1 NBEAL2 FAM78A JAML TUBB1 TMEM91 LY6G6F MINDY1 HRH2 ABCA7 ADGRE5 EFHD2 GMFG B3GNT8 ARHGDIB BIN2 SPN NCF1B XPO6 AQP10
PTGS1 FGR HBA2 NCF1 LYN CORO1A MARCHF2 LILRA6 SYK LILRA5 MPL DAPP1 HLA-B NT5M ALOX5 CPPED1 GCA FAXDC2 S100A9 EIF2AK1 LIMS1 RHAG MXD1 TREML1 PSTPIP2
ZFP36L2 MACROH2A1 STAT5B STAT5A DYSF PLCB2 ARHGAP4 ALAS2 SMIM5 RILP TRIM10 PARVG PTAFR GRK2 RGS18 ARHGAP30 CAVIN2 CXCR2P1 RNF24 ALOX12 CMTM5 ARAP1 DOK1 HACD4 DYTN
EVI2B NATD1 LGALS12 DDX11L9 PPM1F EGFL7 GP6 CLEC1B MOB3A SLC40A1 ACAP1 HBB SPINK2 TLR8 DDX11L2 MAPK14 UBA7 GNAI2 RAB8A HCLS1 SIGLEC14 PGLYRP1 HBG2 OSCAR NAT8B
KCNE3 ZNF467 DDX11L10 RAB32 DEF6 TPST2 CCDC88B LILRA1 PRKCD CYBA NT5C3A SLC12A9 BST1 ARHGAP27 RARA FECH LGALS9 GP1BB WBP2 CD300LF TXNIP APOBEC3A PYCARD RGS10 RNF130
TREML2 EPOR HK3 LST1 OXER1 FKBP8 NLRC4 ERMAP SAP25 SCGB1C1 TNFRSF1A PPP1R18 LAMTOR1 CEACAM4 STRADB MCEMP1 CLEC12A SNCA CCR3 HMBS RPS6KA1 MAN2A2 CMTM2 THEMIS2 IL17RA
